# protein serine/threonine phosphatase complex

Organism: Mus musculus
Source: miEAA, miRPathDB GO Cellular component mature

microRNAs (2):
- mmu-miR-291a-5p
- mmu-miR-291b-5p
